Cell line expression cluster 34: Testis cancer - Unknown function
Homo sapiens, Human Protein Atlas

Genes (159):
ACTA1, ACVR2B, ALPI, ANGPT4, APELA, APOA4, ARID3A, ARID3B, ARMCX5-GPRASP2, ATG9B, ATP6V1C2, AURKC, C13orf42, CATIP, CCDC172, CCKBR, CELA1, CFAP107, CGB3, CLDN6, CLEC6A, CNOT10, COL2A1, COLQ, CRISP1,
CRYBA1, CSF2RA, CTSV, CYP11A1, CYP3A4, DEFB129, DLX3, DNMT3B, DNMT3L, DPPA3, DPPA4, EAF1, ENSG00000269095, ENSG00000290315, ERVFRD-1, ERVH48-1, ERVV-1, ERVV-2, FANCD2, FIGNL2, FLVCR2, FOXH1, FOXI3, FOXO4, GARIN1B,
GCM1, GDF3, GH2, GLB1, GLDC, GPR32, GPR78, GPX6, GREB1L, GRHL1, H2AL3, HES3, HHLA1, HPDL, HSD17B1, HTRA4, IGF2BP1, IL27, ISM2, JARID2, KAT14, KCNJ8, L1TD1, LAMA1, LCAT,
LCN9, LGALS16, LIN28A, LIN28B, LOC102723971, LYZL6, MAMDC4, MMP19, MORN3, MSX2, MYL3, MYOZ1, NAALAD2, NANOG, NANOGP8, NMRK2, NR6A1, NRN1L, OC90, OR13C3, OR6K6, PATE1, PGF, PHC1, PLEKHG6,
PODXL, PPM1H, PRAMEF8, PRDM14, PRM2, PRTG, RAB40A, RHOU, SALL2, SALL4, SBF2, SEMA4C, SFRP2, SFTPC, SLC10A1, SLC16A1, SLC2A14, SLC2A3, SLC2A7, SLC38A9, SLC46A1, SLC5A6, SLC7A3, SLC7A4, SMTNL2,
SNRPN, SNURF, SPMIP9, STAB2, SYDE2, TAC3, TDRP, TEKT5, TET1, TGM4, TIGAR, TMEM275, TMEM31, TMEM52B, TMPPE, TMSB4Y, TNFRSF10C, TNMD, TPD52L3, TRIM60, TRIM71, TRIM75, TRIML1, TYRO3, UCP1,
USHBP1, VANGL2, VRTN, WFIKKN1, ZFP42, ZFP57, ZIC3, ZNF860, ZSCAN10
